# hypoplastic

Organism: Homo sapiens
Source: Harmonizome dataset GeneRIF Biological Term Annotations
Set type: biological term
Association: gene-biological term associations from literature-supported statements describing functions of genes
Measurement: association by literature curation

Genes (24):
NPPA, JAM3, HAND1, CDH2, CFTR, NOS3, NPPB, NR3C1, PLAGL1, EDN1, ENAM, PHOX2B, NKX2-5, RARB, THRA, GJA1, PHOX2A, FOXC2, TP53, FAM20A, TNNI3, GATA4, HOXD13, S100B
